Relations of Saccharomyces cerevisiae FIS1 in curated interaction databases, through Pathway Commons

FIS1 interacts with CCR4 (BioGRID) [PMID 29158339]; COX20 (BioGRID) [PMID 27550809]; DNM1 (BioGRID) [PMID 16247028, 17884824, 23810512].